# Bulbo-spinal atrophy X-linked

Organism: Homo sapiens
Source: Enrichr library Rare Diseases AutoRIF Gene Lists
Set type: genes associated with a disease
Resource: https://amp.pharm.mssm.edu/geneshot/

Genes (33):
- ADM (adrenomedullin)
- AFM (afamin)
- APC (APC regulator of Wnt signaling pathway)
- AUH (AU RNA binding methylglutaconyl-CoA hydratase)
- BAG3 (BAG cochaperone 3)
- BAX (BCL2 associated X, apoptosis regulator)
- BECN1 (beclin 1)
- BSN (bassoon presynaptic cytomatrix protein)
- C7 (complement C7)
- CASP3 (caspase 3)
- CDH1 (cadherin 1)
- CELF1 (CUGBP Elav-like family member 1)
- CHAT (choline O-acetyltransferase)
- CLC (Charcot-Leyden crystal galectin)
- CLCN1 (chloride voltage-gated channel 1)
- CYP19A1 (cytochrome P450 family 19 subfamily A member 1)
- DDIT3 (DNA damage inducible transcript 3)
- EBP (EBP cholestenol delta-isomerase)
- FAS (Fas cell surface death receptor)
- HDAC6 (histone deacetylase 6)
- HEBP1 (heme binding protein 1)
- HSF1 (heat shock transcription factor 1)
- HSPB8 (heat shock protein family B (small) member 8)
- ISL1 (ISL LIM homeobox 1)
- MTOR (mechanistic target of rapamycin kinase)
- NFE2L2 (NFE2 like bZIP transcription factor 2)
- NRF1 (nuclear respiratory factor 1)
- PAXIP1 (PAX interacting protein 1)
- REN (renin)
- SLA (Src like adaptor)
- SMN1 (survival of motor neuron 1, telomeric)
- TG (thyroglobulin)
- TST (thiosulfate sulfurtransferase)
